Organism: Homo sapiens
Source: ChEA3 tissue library, adipose
Content: genes co-expressed with the factor in samples of this tissue

Co-expressed genes (300):
TLCD4-RWDD3, ZNF75D, ZNF12, ZBTB1, CMTR2, PEX1, ZNF211, CUL5, FAM149B1, ZNF256, ZNF491, SEPSECS, THAP9, OSGEPL1, GLE1, IFT70A, RRN3, ATP6V1C1, KLHL20, DNAJC27, AP4B1, TTC33, ZSCAN32, C2orf69, CASD1,
ZNF354C, MIS12, IMPA1, FPGT, MIER3, GPRASP2, SHLD2, ZNF181, ANKRD18EP, NAB1, MFSD8, FBXO3, HARS2, ZBTB33, NUP54, RAB33B, PDIK1L, SNX16, ZNF615, ZNF671, ZNF613, PDCD6IP, RNF170, IST1, ELMOD2,
CGGBP1, ZNF614, RBM45, FHIP2A, ZNF449, SPTLC1, PAXBP1, ATF2, AP3M2, ZNF133, GABPA, LIG4, RNF14, ZNF24, ASB7, PABPC5, ZNF350, ZBED8, ZSCAN9, CPNE3, SNRNP48, ZNF17, ANKRA2, TSNAX, ZBTB11,
THUMPD3, PPP4R2, APPBP2, CCDC39, HCFC2, COX15, PGGT1B, AASDHPPT, RP11-468E2.1, RYK, METTL14, ZNF596, ST13, ABRAXAS2, ZBTB6, NUDT12, RANBP6, FBXO28, MOSMO, KLRA1P, COIL, TAF9B, CEPT1, RAD17, BMI1,
LSG1, RFX5, DCAF17, ANKRD49, TARBP1, HMGN4, ZNF776, MED7, ABCD3, ZNF84, DHX40, ZNF816, ARB2A, ORC3, ZNF770, SAXO6, EIF4B, NCBP2, MYNN, HSDL1, SYNJ2BP, ZNF501, ATG14, ZNF600, RNF139,
ZNF140, STX12, AGK, TRMT13, CEP120, KLHL12, CDC40, SMAD5, CRCP, LBR, HSF2, SMU1, ZNF263, PRDM4, ERMAP, ZNF597, NUP133, GRPEL2, ARHGAP12, UBE2Q2, ZNF418, BNIP2, TMEM167A, ZNF441, ATAD1,
RP11-835E18.4, FAM20B, PSMC6, VEZT, ARMCX5, SPIN1, LRRC40, PLEKHF2, TTC32, FAM8A1, SLC25A46, RP11-632K20.7, TRMT1L, SLC30A5, RP11-488L18.4, ATMIN, PCMTD2, GNPAT, DNAJB14, RPRD1A, SPIN3, RCBTB1, BTAF1, UBC, OTUD6B,
ZBTB26, NSUN3, TMEM128, CTC-559E9.6, AGTPBP1, ZNF410, TUBE1, PGBD1, ATE1, ZNF189, POLR2B, ARK2N, ANXA7, WASHC2A, LMBRD2, TOMM70, ZDHHC17, ZNF25, AP5M1, IFT70B, ZNF627, ITCH, FASTKD2, ZNF23, MTRF1L,
PCGF6, TMEM260, USPL1, CWF19L1, MTNAP1, ACTR6, ZNF10, FASTKD3, PIP4P2, SEPTIN2, ZNF230, DYNC1LI2, BAG5, CIBAR1, ORMDL1, MAPK14, ETAA1, SF3B1, CEP44, ATXN7L3B, TSN, ZNF136, LZIC, FYTTD1, RAB18,
FAM114A2, TBK1, EIF2B5, DORIP1, ODR4, CYP2U1, SACM1L, RNF146, SPOPL, CCNT2, IMPG1, UFL1, MTERF2, FBXL3, NUP42, NT5DC1, KRABD4, NAA30, WASHC2C, PNRC2, THAP12, FAR1, INTS2, OXR1, GMPR2,
ELP2, ERMARD, RCBTB2, URI1, SNAP23, ZBED5, NUDT21, ZNF540, TRIM23, RRN3P1, TIA1, AP1AR, PLGLB1, ZNF564, ZRANB1, TMEM168, RAMAC, DPY19L4, ANKRD20A17P, CMPK1, FZD6, RBAK, TFAM, MRPL35, OBI1,
MOB1A, OSER1, ELP1, CHIC1, JKAMP, MRPS31, HSPA14, ZRANB2, OGFRL1, PPP3CC, SMARCAD1, ZNF92, ZNF197, CIAO1, TMEM62, RBBP9, ZNF649, ZBTB14, RNF13, API5, ZNF275, ZNF337, CEP57, ZNF137P, POLR2M

Transcription factor: ZNF304 (zinc finger protein 304)
